Organism: Danio rerio
Source: Alliance of Genome Resources disease annotations
Evidence codes: IEA electronic annotation

Associated genes (1):
- tubb2 (tubulin, beta 2A class IIa): implicated via orthology, IEA based on TUBB2A (Hsa)

Disease: complex cortical dysplasia with other brain malformations 5
A complex cortical dysplasia with other brain malformations that has material basis in autosomal dominant inheritance of heterozygous mutation in the tubulin beta 2A class IIa (TUBB2A) gene on chromosome 6p25.
Identifier: DOID:0090135
Synonyms: CDCBM5
Parent terms: is a autosomal dominant disease; is a complex cortical dysplasia with other brain malformations
